Organism: Rattus norvegicus
Source: Alliance of Genome Resources disease annotations
Evidence codes: IEA electronic annotation

Associated genes (1):
- Bbs7: implicated via orthology, IEA based on BBS7 (Hsa), Bbs7 (Mmu)

Disease: Bardet-Biedl syndrome 7
A Bardet-Biedl syndrome characterized by retinitis pigmentosa, postaxial polydactyly, impaired intellectual development, obesity, renal anomalies, and hypogenitalism that has material basis in homozygous mutation in the BBS7 gene on chromosome 4q27.
Identifier: DOID:0110129
Synonyms: BBS7; BBS7-RELATED CILIOPATHY; BBS7-related condition
Parent terms: is a Bardet-Biedl syndrome
